Chest pain
Homo sapiens, Human Phenotype Ontology gene annotations

An unpleasant sensation characterized by physical discomfort (such as pricking, throbbing, or aching) localized to the chest.

Identifier: HP:0100749
Synonyms: Thoracic pain
Parent terms: is a Pain
Child terms with annotated genes: Precordial pain (3)

Genes with this phenotype in their diseases (143):
- SMAD2 (SMAD family member 2): Familial thoracic aortic aneurysm and aortic dissection (ORPHA:91387, frequent)
- DPM3 (dolichyl-phosphate mannosyltransferase subunit 3, regulatory): DPM3-CDG (ORPHA:263494, frequent)
- KCNJ2 (potassium inwardly rectifying channel subfamily J member 2): Hereditary atrial fibrillation (ORPHA:334, frequent)
- NPPA (natriuretic peptide A): Hereditary atrial fibrillation (ORPHA:334, frequent)
- EMD (emerin): dilated cardiomyopathy 3C (OMIM:301163, 1/1)
- PRKAR1A (protein kinase cAMP-dependent type I regulatory subunit alpha): Familial atrial myxoma (ORPHA:615, occasional)
- PRTN3 (proteinase 3): Granulomatosis with polyangiitis (ORPHA:900, frequent)
- FOXE3 (forkhead box E3): Familial thoracic aortic aneurysm and aortic dissection (ORPHA:91387, frequent)
- KCNJ5 (potassium inwardly rectifying channel subfamily J member 5): Hereditary atrial fibrillation (ORPHA:334, frequent)
- WAS (WASP actin nucleation promoting factor): Wiskott-Aldrich syndrome (ORPHA:906, occasional)
- VHL (von Hippel-Lindau tumor suppressor): Sporadic pheochromocytoma/secreting paraganglioma (ORPHA:276621, frequent); Hereditary pheochromocytoma-paraganglioma (ORPHA:29072, frequent)
- MDH2 (malate dehydrogenase 2): Hereditary pheochromocytoma-paraganglioma (ORPHA:29072, frequent)
- IRF4 (interferon regulatory factor 4): Whipple disease (ORPHA:3452, occasional)
- COL4A6 (collagen type IV alpha 6 chain): X-linked Alport syndrome-diffuse leiomyomatosis (ORPHA:1018, frequent)
- ENG (endoglin): telangiectasia, hereditary hemorrhagic, type 1 (OMIM:187300)
- WWOX (WW domain containing oxidoreductase): Squamous cell carcinoma of the esophagus (ORPHA:99977, frequent)
- NF1 (neurofibromin 1): Hereditary pheochromocytoma-paraganglioma (ORPHA:29072, frequent)
- MFAP5 (microfibril associated protein 5): Familial thoracic aortic aneurysm and aortic dissection (ORPHA:91387, frequent)
- IRAK1 (interleukin 1 receptor associated kinase 1): Pediatric systemic lupus erythematosus (ORPHA:93552, very rare)
- DBH (dopamine beta-hydroxylase): Dopamine beta-hydroxylase deficiency (ORPHA:230, occasional)
- KCNA5 (potassium voltage-gated channel subfamily A member 5): Hereditary atrial fibrillation (ORPHA:334, frequent)
- STX16 (syntaxin 16): Pseudohypoparathyroidism type 1B (ORPHA:94089, occasional)
- GATA5 (GATA binding protein 5): Hereditary atrial fibrillation (ORPHA:334, frequent)
- SDHA (succinate dehydrogenase complex flavoprotein subunit A): Hereditary pheochromocytoma-paraganglioma (ORPHA:29072, frequent)
- HEY2 (hes related family bHLH transcription factor with YRPW motif 2): Familial thoracic aortic aneurysm and aortic dissection (ORPHA:91387, frequent)
- MYH7 (myosin heavy chain 7): Ebstein malformation of the tricuspid valve (ORPHA:1880, frequent)
- ADAMTS19 (ADAM metallopeptidase with thrombospondin type 1 motif 19): cardiac valvular dysplasia 2 (OMIM:620067, 1/4)
- CTNNB1 (catenin beta 1): Desmoid tumor (ORPHA:873, occasional)
- PRKG1 (protein kinase cGMP-dependent 1): Familial thoracic aortic aneurysm and aortic dissection (ORPHA:91387, frequent)
- RET (ret proto-oncogene): Sporadic pheochromocytoma/secreting paraganglioma (ORPHA:276621, frequent); multiple endocrine neoplasia type 2A (OMIM:171400, 3/54); Hereditary pheochromocytoma-paraganglioma (ORPHA:29072, frequent)
- NOS1 (nitric oxide synthase 1): Idiopathic achalasia (ORPHA:930, frequent)
- TSC1 (TSC complex subunit 1): Lymphangioleiomyomatosis (ORPHA:538, very frequent)
- THPO (thrombopoietin): Familial thrombocytosis (ORPHA:71493, frequent)
- SH2B3 (SH2B adaptor protein 3): Essential thrombocythemia (ORPHA:3318, very frequent)
- LAMP2 (lysosome associated membrane protein 2): Danon disease (ORPHA:34587, frequent)
- SOX17 (SRY-box transcription factor 17): primary pulmonary hypertension 7 (OMIM:621248, 1/1)
- ERBB2 (erb-b2 receptor tyrosine kinase 2): Adenocarcinoma of the oesophagus and oesophagogastric junction (ORPHA:99976, frequent)
- TMEM43 (transmembrane protein 43): arrhythmogenic right ventricular dysplasia 5 (OMIM:604400)
- ACTC1 (actin alpha cardiac muscle 1): hypertrophic cardiomyopathy 11 (OMIM:612098, 2/9)
- NOD2 (nucleotide binding oligomerization domain containing 2): YAO SYNDROME (OMIM:617321, 12/74)
- JAK2 (Janus kinase 2): Familial thrombocytosis (ORPHA:71493, frequent); Essential thrombocythemia (ORPHA:3318, very frequent)
- MYH11 (myosin heavy chain 11): Familial aortic dissection (ORPHA:229, frequent); Familial thoracic aortic aneurysm and aortic dissection (ORPHA:91387, frequent)
- TGFBR1 (transforming growth factor beta receptor 1): Familial thoracic aortic aneurysm and aortic dissection (ORPHA:91387, frequent)
- SPP1 (secreted phosphoprotein 1): Pediatric systemic lupus erythematosus (ORPHA:93552, very rare)
- DNMT3A (DNA methyltransferase 3 alpha): Sporadic pheochromocytoma/secreting paraganglioma (ORPHA:276621, frequent)
- EXT2 (exostosin glycosyltransferase 2): Multiple osteochondromas (ORPHA:321, very rare)
- HLA-B (major histocompatibility complex, class I, B): Takayasu arteritis (ORPHA:3287, frequent)
- MAX (MYC associated transcriptional regulator X): Hereditary pheochromocytoma-paraganglioma (ORPHA:29072, frequent)
- SCNN1G (sodium channel epithelial 1 subunit gamma): Idiopathic bronchiectasis (ORPHA:60033, frequent)
- HLA-DRB1 (major histocompatibility complex, class II, DR beta 1): Sarcoidosis (ORPHA:797, frequent); Autoimmune pulmonary alveolar proteinosis (ORPHA:747, very rare); sarcoidosis (OMIM:181000)
- EXT1 (exostosin glycosyltransferase 1): Multiple osteochondromas (ORPHA:321, very rare)
- LOX (lysyl oxidase): Familial thoracic aortic aneurysm and aortic dissection (ORPHA:91387, frequent)
- ELN (elastin): Familial thoracic aortic aneurysm and aortic dissection (ORPHA:91387, frequent)
- KCNJ3 (potassium inwardly rectifying channel subfamily J member 3): Hereditary atrial fibrillation (ORPHA:334, frequent)
- MAT2A (methionine adenosyltransferase 2A): Familial thoracic aortic aneurysm and aortic dissection (ORPHA:91387, frequent)
- STAT4 (signal transducer and activator of transcription 4): Pediatric systemic lupus erythematosus (ORPHA:93552, very rare)
- KCNE2 (potassium voltage-gated channel subfamily E regulatory subunit 2): Hereditary atrial fibrillation (ORPHA:334, frequent)
- TP53 (tumor protein p53): Essential thrombocythemia (ORPHA:3318, very frequent)
- SLC25A11 (solute carrier family 25 member 11): Hereditary pheochromocytoma-paraganglioma (ORPHA:29072, frequent)
- TGFBR2 (transforming growth factor beta receptor 2): Squamous cell carcinoma of the esophagus (ORPHA:99977, frequent); Familial thoracic aortic aneurysm and aortic dissection (ORPHA:91387, frequent)
- CDH2 (cadherin 2): arrhythmogenic right ventricular dysplasia, familial, 14 (OMIM:618920, 4/7)
- FBN1 (fibrillin 1): Familial thoracic aortic aneurysm and aortic dissection (ORPHA:91387, frequent)
- SCN4A (sodium voltage-gated channel alpha subunit 4): Hyperkalemic periodic paralysis (ORPHA:682, occasional); Myotonia permanens (ORPHA:99735, occasional); Acetazolamide-responsive myotonia (ORPHA:99736, frequent)
- ABCC9 (ATP binding cassette subfamily C member 9): Hereditary atrial fibrillation (ORPHA:334, frequent)
- TGFB2 (transforming growth factor beta 2): Familial thoracic aortic aneurysm and aortic dissection (ORPHA:91387, frequent)
- SCN4B (sodium voltage-gated channel beta subunit 4): Hereditary atrial fibrillation (ORPHA:334, frequent)
- NKX2-6 (NK2 homeobox 6): Hereditary atrial fibrillation (ORPHA:334, frequent)
- TGFB3 (transforming growth factor beta 3): Familial thoracic aortic aneurysm and aortic dissection (ORPHA:91387, frequent)
- CRLF1 (cytokine receptor like factor 1): Idiopathic achalasia (ORPHA:930, frequent)
- MEF2A (myocyte enhancer factor 2A): coronary artery disease, autosomal dominant, 1 (OMIM:608320)
- RNF6 (ring finger protein 6): Squamous cell carcinoma of the esophagus (ORPHA:99977, frequent)
- MYL4 (myosin light chain 4): Hereditary atrial fibrillation (ORPHA:334, frequent)
- NUP155 (nucleoporin 155): Hereditary atrial fibrillation (ORPHA:334, frequent)
- SCN3B (sodium voltage-gated channel beta subunit 3): Hereditary atrial fibrillation (ORPHA:334, frequent)
- CAV3 (caveolin 3): long QT syndrome 9 (OMIM:611818, 1/6)
- HLA-DQB1 (major histocompatibility complex, class II, DQ beta 1): Idiopathic achalasia (ORPHA:930, frequent)
- MYL2 (myosin light chain 2): hypertrophic cardiomyopathy 10 (OMIM:608758, 1/7)
- HBB (hemoglobin subunit beta): Sickle cell anemia (ORPHA:232, frequent)
- SMAD4 (SMAD family member 4): Familial thoracic aortic aneurysm and aortic dissection (ORPHA:91387, frequent)
- SCN5A (sodium voltage-gated channel alpha subunit 5): Hereditary atrial fibrillation (ORPHA:334, frequent)
- SLC34A2 (solute carrier family 34 member 2): Pulmonary alveolar microlithiasis (ORPHA:60025, frequent)
- RASA1 (RAS p21 protein activator 1): Parkes Weber syndrome (ORPHA:90307, occasional)
- SCN1B (sodium voltage-gated channel beta subunit 1): Hereditary atrial fibrillation (ORPHA:334, frequent)
- PIGA (phosphatidylinositol glycan anchor biosynthesis class A): Paroxysmal nocturnal hemoglobinuria (ORPHA:447, frequent)
- TNNC1 (troponin C1, slow skeletal and cardiac type): hypertrophic cardiomyopathy 13 (OMIM:613243)
- SMAD3 (SMAD family member 3): Familial thoracic aortic aneurysm and aortic dissection (ORPHA:91387, frequent)
- COL4A5 (collagen type IV alpha 5 chain): X-linked Alport syndrome-diffuse leiomyomatosis (ORPHA:1018, frequent)
- PPA2 (inorganic pyrophosphatase 2): sudden cardiac failure, alcohol-induced (OMIM:617223)
- TET2 (tet methylcytosine dioxygenase 2): Essential thrombocythemia (ORPHA:3318, very frequent)
- EFEMP2 (EGF-like fibulin extracellular matrix protein 2): Familial thoracic aortic aneurysm and aortic dissection (ORPHA:91387, frequent)
- SCN2B (sodium voltage-gated channel beta subunit 2): Hereditary atrial fibrillation (ORPHA:334, frequent)
- GJA5 (gap junction protein alpha 5): Hereditary atrial fibrillation (ORPHA:334, frequent)
- GNAS (GNAS complex locus): Pseudohypoparathyroidism type 1B (ORPHA:94089, occasional); Pseudohypoparathyroidism type 1A (ORPHA:79443, occasional); Pseudohypoparathyroidism type 1C (ORPHA:79444, occasional)
- GATA4 (GATA binding protein 4): Hereditary atrial fibrillation (ORPHA:334, frequent)
- SCNN1B (sodium channel epithelial 1 subunit beta): Idiopathic bronchiectasis (ORPHA:60033, frequent)
- EPAS1 (endothelial PAS domain protein 1): Sporadic pheochromocytoma/secreting paraganglioma (ORPHA:276621, frequent)
- FH (fumarate hydratase): Hereditary pheochromocytoma-paraganglioma (ORPHA:29072, frequent)
- CTLA4 (cytotoxic T-lymphocyte associated protein 4): Granulomatosis with polyangiitis (ORPHA:900, frequent)
- HLA-DPB1 (major histocompatibility complex, class II, DP beta 1): Granulomatosis with polyangiitis (ORPHA:900, frequent)
- CD4 (CD4 molecule): Whipple disease (ORPHA:3452, occasional)
- KCNQ1 (potassium voltage-gated channel subfamily Q member 1): Hereditary atrial fibrillation (ORPHA:334, frequent)
- IL12B (interleukin 12B): Takayasu arteritis (ORPHA:3287, frequent)
- THSD4 (thrombospondin type 1 domain containing 4): Familial thoracic aortic aneurysm and aortic dissection (ORPHA:91387, frequent)
- PPOX (protoporphyrinogen oxidase): Variegate porphyria (ORPHA:79473, frequent)
- KIF1B (kinesin family member 1B): Hereditary pheochromocytoma-paraganglioma (ORPHA:29072, frequent)
- PLN (phospholamban): hypertrophic cardiomyopathy 18 (OMIM:613874)
- KCNE1 (potassium voltage-gated channel subfamily E regulatory subunit 1): Hereditary atrial fibrillation (ORPHA:334, frequent)
- NKX2-5 (NK2 homeobox 5): Hereditary atrial fibrillation (ORPHA:334, frequent)
- SDHD (succinate dehydrogenase complex subunit D): Sporadic pheochromocytoma/secreting paraganglioma (ORPHA:276621, frequent); Hereditary pheochromocytoma-paraganglioma (ORPHA:29072, frequent)
- SAT1 (spermidine/spermine N1-acetyltransferase 1): Pediatric systemic lupus erythematosus (ORPHA:93552, very rare)
- NDC1 (NDC1 transmembrane nucleoporin): neurodevelopmental disorder with achalasia, polyneuropathy, and alacrima (OMIM:621328, 1/6)
- COL3A1 (collagen type III alpha 1 chain): autosomal dominant Ehlers-Danlos syndrome, vascular type (OMIM:130050, 1/2)
- POPDC2 (popeye domain cAMP effector 2): Cardiac Conduction Disease with or without Dilated Cardiomyopathy 2 (OMIM:621367, 1/1)
- APC (APC regulator of Wnt signaling pathway): Desmoid tumor (ORPHA:873, occasional)
- DLST (dihydrolipoamide S-succinyltransferase): Hereditary pheochromocytoma-paraganglioma (ORPHA:29072, frequent)
- STAT3 (signal transducer and activator of transcription 3): hyper-IgE recurrent infection syndrome 1, autosomal dominant (OMIM:147060, 6/70)
- SDHB (succinate dehydrogenase complex iron sulfur subunit B): Sporadic pheochromocytoma/secreting paraganglioma (ORPHA:276621, frequent); Hereditary pheochromocytoma-paraganglioma (ORPHA:29072, frequent)
- TNFRSF1A (TNF receptor superfamily member 1A): Tumor necrosis factor receptor 1 associated periodic syndrome (ORPHA:32960, occasional)
- GATA6 (GATA binding protein 6): Hereditary atrial fibrillation (ORPHA:334, frequent)
- MEFV (MEFV innate immunity regulator, pyrin): autosomal recessive familial Mediterranean fever (OMIM:249100, 125/373); Familial Mediterranean fever (ORPHA:342, frequent); familial Mediterranean fever, autosomal dominant (OMIM:134610)
- MYBPC3 (myosin binding protein C3): hypertrophic cardiomyopathy 4 (OMIM:115197)
- MLX (MAX dimerization protein MLX): Takayasu arteritis (ORPHA:3287, frequent)
- SCNN1A (sodium channel epithelial 1 subunit alpha): Idiopathic bronchiectasis (ORPHA:60033, frequent)
- DLEC1 (DLEC1 cilia and flagella associated protein): Squamous cell carcinoma of the esophagus (ORPHA:99977, frequent)
- PTPN22 (protein tyrosine phosphatase non-receptor type 22): Granulomatosis with polyangiitis (ORPHA:900, frequent)
- PITX2 (paired like homeodomain 2): Hereditary atrial fibrillation (ORPHA:334, frequent)
- HLA-DPA1 (major histocompatibility complex, class II, DP alpha 1): Granulomatosis with polyangiitis (ORPHA:900, frequent)
- SDHAF2 (succinate dehydrogenase complex assembly factor 2): Hereditary pheochromocytoma-paraganglioma (ORPHA:29072, frequent)
- CALR (calreticulin): Essential thrombocythemia (ORPHA:3318, very frequent)
- SDHC (succinate dehydrogenase complex subunit C): Hereditary pheochromocytoma-paraganglioma (ORPHA:29072, frequent)
- TTN (titin): Hereditary atrial fibrillation (ORPHA:334, frequent)
- BTNL2 (butyrophilin like 2): sarcoidosis, susceptibility to, 2 (OMIM:612387); Sarcoidosis (ORPHA:797, frequent)
- HLA-DQA1 (major histocompatibility complex, class II, DQ alpha 1): Idiopathic achalasia (ORPHA:930, frequent)
- PRKAG2 (protein kinase AMP-activated non-catalytic subunit gamma 2): hypertrophic cardiomyopathy 6 (OMIM:600858, 1/8)
- ACTA2 (actin alpha 2, smooth muscle): Familial thoracic aortic aneurysm and aortic dissection (ORPHA:91387, frequent)
- BAP1 (BRCA1 associated deubiquitinase 1): Pleural mesothelioma (ORPHA:50251, frequent)
- DSG2 (desmoglein 2): arrhythmogenic right ventricular dysplasia 10 (OMIM:610193, 1/8)
- MT-TK (mitochondrially encoded tRNA lysine): Mitochondrial DNA-related cardiomyopathy and hearing loss (ORPHA:1349, occasional)
- CFTR (CF transmembrane conductance regulator): Idiopathic bronchiectasis (ORPHA:60033, frequent)
- TMEM127 (transmembrane protein 127): Hereditary pheochromocytoma-paraganglioma (ORPHA:29072, frequent)
- MYLK (myosin light chain kinase): Familial thoracic aortic aneurysm and aortic dissection (ORPHA:91387, frequent)
- TSC2 (TSC complex subunit 2): Lymphangioleiomyomatosis (ORPHA:538, very frequent)
- MPL (MPL proto-oncogene, thrombopoietin receptor): Familial thrombocytosis (ORPHA:71493, frequent); Essential thrombocythemia (ORPHA:3318, very frequent)

Further genes annotated to more specific terms (1):
PNPLA2
